Organism: Escherichia coli K-12
Source: Gene Ontology annotations
Aspect: molecular function
Evidence codes: IBA biological aspect of ancestor

Genes annotated directly (2):
- yjiA (P-loop guanosine triphosphatase YjiA): enables, IBA
- yeiR (zinc-binding GTPase YeiR): enables, IBA

GO term: zinc chaperone activity
Binding to and delivering zinc ions to a target protein.
Identifier: GO:0140827
Synonyms: zinc carrier activity
Parent terms: is a metallochaperone activity
